Organism: Homo sapiens
Source: Human Phenotype Ontology gene annotations

Genes with this phenotype in their diseases (1):
- DBH: orthostatic hypotension 1 (OMIM:223360, 2/2)

Phenotype: Reduced circulating dopamine beta-hydroxylase activity
Concentration of Dopamine beta-hydroxylase (DBH; EC 1.14.17.1) in the blood circulation below the lower limit of normal. DBH catalyzes the oxidative hydroxylation of dopamine to norepinephrine.
Identifier: HP:6000556
Parent terms: is a Abnormal circulating enzyme concentration or activity
